# KEGG_MEDICUS_REFERENCE_DIHYDROTESTOSTERONE_BIOSYNTHESIS

Organism: Homo sapiens
Source: MSigDB 2026.2.Hs, KEGG MEDICUS pathways

Pathway Definition from KEGG: Pregnenolone -- CYP17A1 >> HSD3B1/2 >> SRD5A1 >> (HSD17B6,AKR1C2/4) >> (AKR1C3,HSD17B3) >> (AKR1C2,HSD17B6) -> DHT. Dihydrotestosterone biosynthesis. Pathway ID: N01802. Pathway type: Reference. Pathway class: nt06019 Steroid hormone biosynthesis.

Members (9):
HSD17B6, AKR1C4, SRD5A1, HSD3B1, HSD17B3, AKR1C3, HSD3B2, CYP17A1, AKR1C2

Exact source: N01802
